Gene-disease associations from all sources, text mining included, DisGeNET
Organism: Homo sapiens

Increased Libido: POMC
Increased T cell count: HLA-DRB1, BTNL2
Increased T3/T4 ratio: TG, THRA
Increased VLDL cholesterol concentration: LCAT, LPL, LDLRAP1, APOA5, UBR1
Increased adipose tissue: MC4R, TRNK, PCSK1, POMC, INPP5K
Increased adipose tissue around the neck: LIPE, LMNA
Increased alpha-globulin: ALB
Increased anterioposterior diameter of thorax: BRAF, LMNA, ZMPSTE24
Increased arm span: FBN1, TGFB3
Increased axial length of the globe: FBN1, KCNMA1, LRPAP1, KCNMA1-AS1
Increased body mass index: FLT1, THRA, CORIN, STOX1
Increased bone density with cystic changes: GNAS, STX16
Increased capillary permeability (finding): FSHR
Increased carotid artery intimal medial thickness: PPARG
Increased carrying angle: SHOX, HEPHL1
Increased cellular sensitivity to UV light: ERCC8, ERCC3, ERCC6, UVSSA
Increased cerebral lipofuscin: PSAP
Increased circulating androgen level: CYP11B1
Increased circulating free fatty acid level: ACADVL, HADH
Increased circulating osteocalcin level: FAM20A
Increased circulating thyroglobulin level: SLC35A2
Increased corneal thickness: DCN
Increased cup-to-disc ratio: CYP1B1, KCNC1, MYOC, ASB10
Increased density of long bone diaphyses: FLNA
Increased density of long bones: SETBP1
Increased drug tolerance: RAB5A
Increased erythrocyte protoporphyrin concentration: ALAS2
Increased estradiol level: TP53, POLR3A
Increased extraneuronal autofluorescent lipopigment: TPP1, CLN3
Increased facial adipose tissue: LMNA
Increased fibular diameter: INPPL1, SHH, GPC6, SLC35D1, LMBR1
Increased hepatic glycogen content: AKT2, HNF4A, PHKB, PYGL
Increased histidine: HAL
Increased intraabdominal fat: AKT2, LIPE, LMNA
Increased intracellular sodium: RHAG, SLC2A1
Increased intramuscular fat: LMNA
Increased jitter at single fibre EMG: DPAGT1, GFPT1, GMPPB, ALG2, ALG14
Increased laxity of ankles: COL6A1, COL6A2, COL6A3, GLI3, MFN2
Increased laxity of fingers: COL6A1, COL6A2, COL6A3, COL12A1
Increased level of 3-hydroxy-3-methylglutaric acid in urine: HMGCL
